Organism: Mus musculus
Source: Gene Ontology annotations
Aspect: biological process
Evidence codes: IEA electronic annotation; ISO sequence orthology

Genes annotated directly (2):
- Plcb1 (phospholipase C, beta 1): involved in, ISO; IEA
- Col1a1 (collagen, type I, alpha 1): involved in, IEA

GO term: cellular response to fluoride
Any process that results in a change in state or activity of a cell (in terms of movement, secretion, enzyme production, gene expression, etc.) as a result of a fluoride stimulus.
Identifier: GO:1902618
Parent terms: is a cellular response to chemical stimulus; is a response to fluoride
